mediator complex
Xenopus laevis, Gene Ontology annotations

A protein complex that interacts with the carboxy-terminal domain of the largest subunit of RNA polymerase II and plays an active role in transducing the signal from a transcription factor to the transcriptional machinery. The mediator complex is required for activation of transcription of most protein-coding genes, but can also act as a transcriptional corepressor. The Saccharomyces complex contains several identifiable subcomplexes: a head domain comprising Srb2, -4, and -5, Med6, -8, and -11, and Rox3 proteins; a middle domain comprising Med1, -4, and -7, Nut1 and -2, Cse2, Rgr1, Soh1, and Srb7 proteins; a tail consisting of Gal11p, Med2p, Pgd1p, and Sin4p; and a regulatory subcomplex comprising Ssn2, -3, and -8, and Srb8 proteins. Metazoan mediator complexes have similar modular structures and include homologs of yeast Srb and Med proteins.

Identifier: GO:0016592
Synonyms: L mediator complex; Srb-mediator complex
Parent terms: is a nuclear protein-containing complex
Aspect: cellular component
Evidence codes: IEA electronic annotation; ISS sequence or structural similarity

Genes annotated directly (1):
- med26.L (mediator complex subunit 26 L homeolog): part of, IEA; ISS

Genes annotated directly: part of, IEA (35):
med10.L, med10.S, med11.S, med12.L, med13.L, med13.S, med13l.L, med13l.S, med14.L, med16.L, med16.S, med17.L, med18.L, med18.S, med20.S, med21.L, med22.L, med22.S, med24.L, med25.L, med25.S, med26.S, med27.L, med27.S, med29.L,
med31.L, med4.L, med4.S, med6.L, med7.L, med7.S, med8.L, med8.S, med9.L, med9.S
